Compound: (R)-(-)-Rolipram
Species: Homo sapiens
Database: DSigDB
Evidence: ChEMBL activity

Targets (3):
- CREBBP (CREB binding lysine acetyltransferase): Potency 28.2 nM
- CYP1A2 (cytochrome P450 family 1 subfamily A member 2): AC50 3981.07 nM; AC50 2511.89 nM; AC50 3162.28 nM
- CYP3A4 (cytochrome P450 family 3 subfamily A member 4): Potency 39810.7 nM; AC50 39810.7 nM
